Organism: Homo sapiens
Source: Harmonizome dataset CCLE Cell Line Gene CNV Profiles
Set type: cell line
Association: gene-cell line associations by copy number variation of gene across cell lines
Measurement: copy number variation by microarray

High copy number (342):
LCOR FRAT1 FRAT2 MARVELD1 SLIT1-AS1 CC2D2B MIR3157 MORN4 TLL2 SFRP5 UBTD1 LOXL4 ARHGAP19 PYROXD2 DNTT BLNK RRP12 MIR1287 PGAM1 ANKRD2 MMS19 HPS1 AVPI1 OPALIN ZFYVE27
TM9SF3 ZDHHC16 EXOSC1 MIR4685 C10orf62 PIK3AP1 R3HCC1L HOGA1 CRTAC1 PI4K2A GOLGA7B HPSE2 ZNF518A ARHGAP19-SLIT1 SLIT1 CCNJ HECW1 NDUFB8 SEC31B INA RPEL1 NT5C2 PCGF6 SNORA12 WNT8B
CWF19L1 BLOC1S2 OLMALINC SCD CNNM1 NKX2-3 ENTPD1-AS1 PKD2L1 GOT1 HIF1AN CUTC ENTPD7 COX15 SLC25A28 KCNIP2-AS1 KCNIP2 OGA NPM3 FGF8 CHUK CPN1 ERLIN1 MIR3158-2 MIR3158-1 BTRC
POLL DPCD FBXW4 AS3MT CYP17A1 CNNM2 BORCS7 BORCS7-ASMT SLC38A9 NOLC1 PPRC1 HPS6 PITX3 ELOVL3 CALHM2 BCOR DNMBP-AS1 DNMBP ACTR1A LDB1 FBXL15 PSD NFKB2 C10orf95-AS1 MIR146B
C10orf95 CUEDC2 GBF1 SH3PXD2A-AS1 CALHM3 SLC68A1 TAF5 MIR1307 ATP5MK ARMH3 CALHM1 LBX1 LBX1-AS1 SH3PXD2A ABCC2 SORCS3 SLK MIR936 COL17A1 SFR1 PDCD11 NEURL1 SFXN3 KAZALD1 LZTS2
SEMA4G TWNK PDZD7 MRPL43 MIR608 TLX1 TLX1NB SLF2 TRIM8 ARL3 STN1 SUFU MIR4482 GSTO1 GSTO2 MIR609 ITPRIP PAX2 OCLN WBP1L SFXN2 CFAP58 CFAP43 GMCL2 HNRNPAB
PHYKPL CLK4 ZNF354A ZNF454 AACSP1 ZFP2 ZNF879 GRM6 ZNF354C KIAA1191 ARL10 CLTB NOP16 HIGD2A LOC202181 ANKRD18A FAM201A CNTNAP3 FAM95C RMND5B NHP2 FAF2 RNF44 PROP1 SIMC1
RUFY1 ZNF354B HNRNPH1 B4GALT7 SPAG16 N4BP3 CDHR2 MIR4281 SNCB EIF4E1B TSPAN17 MAML1 BTNL9 CANX LOC728554 PRR7-AS1 PFN3 PRR7 GRK6 F12 SLC34A1 RGS14 LMAN2 CTNND2 MIR4638
TRIM41 SNORD96A SNORD95 RACK1 HK3 FGFR4 ZNF346 COL23A1 LOC643201 TMED9 DDX41 PDLIM7 FAM193B DOK3 PRELID1 MXD3 RAB24 NSD1 DBN1 GPRIN1 MAPK9 RASGEF1C LOC100507387 TBC1D9B SQSTM1
MGAT4B LTC4S MIR1229 MRNIP TRIM52 MIR340 RNF130 UIMC1 UNC5A KLRC2 FAM153CP FAM153B ADAMTS2 LINC00847 HEIH ZFP62 MGAT1 TRIM7 SCGB3A1 FLT4 NINJ2 GFPT2 OR2Y1 CEP170 SPATA31J1
SEMA3E OR2V2 OR2V1 BTNL3 CNOT6 ZDHHC14 CBY3 BTNL8 GLIDR FAM74A3 SPATA31A3 ESM1 GZMA SERTAD4-AS1 UTP25 SERTAD4 G0S2 HSD11B1 MIR4260 SYT14 GZMK GPX8 MIR449B MIR449A MIR449C
CDC20B PLXNA2 TRAF3IP3 C1orf74 IRF6 CAMK1G LAMB3 FAM153A MTREX MIR5687 RNF138P1 MCIDAS CCNO PLPP1 LPGAT1 KCNH1 DHX29 DYRK3 MAPKAPK2 IL10 IL20 IL19 MIR29C MIR29B2 LOC148696
RD3 LINC00467 TRAF5 NEK2 RCOR3 SLC30A1 CD34 DEFB109A CD55 IL24 TAF5L URB2 ABCB10 NSL1 TATDN3 FLVCR1 FLVCR1-DT VASH2 ANGEL2 FCMR PFKFB2 YOD1 C4BPB C4BPA PIGR
FCAMR C1orf116 RASSF5 CR2 CR1L CD46 MIR4735 MIR205 MIR205HG CR1 BATF3 NENF SNORA16B GARIN4 ACTA1 NUP133 RPS10P7

Low copy number (178):
NGRN, LYSMD4, MEF2A, PRC1-AS1, GABARAPL3, MAN2A2, DNM1P46, KIF7, NIPBL, RCCD1, FURIN, PEX11A, AP3S2, ZNF774, TTLL13, UNC45A, CIB1, ARPIN, FES, MIR5094, LINC00928, ARPIN-AP3S2, HDDC3, WDR93, ZFHX4,
PRC1, PLIN1, MESP1, TICRR, IDH2, CRTC3, MIR4515, C15orf40, RAMAC, BNC1, TM6SF1, SEC11A, WDR73, LOC338963, LINC00933, NMB, WHAMM, FSD2, LOC283692, SCARNA15, LOC283693, HDGFL3, AP3B2, ZSCAN2, ALPK3,
SCAND2P, AGBL1-AS1, DNM1P41, KLHL25, MIR1276, LINC00052, UBE2Q2P1, MRPS11, GOLGA6L5P, NTRK3-AS1, MRPL46, MIR3529, MIR1179, DET1, AEN, MIR7-2, ISG20, MIR9-3HG, RLBP1, RHCG, MIR9-3, POLG, ABHD2, FANCI, ARRDC4,
LINC00924, LETR1, NR2F2, MIR1469, ZNF710, MIR548AP, SH3GL3, CSF1, SPATA8, CHPT1, SV2B, MIR3175, C15orf32, TTC23, GDPGP1, PDE8A, GDF6, SEMA4B, LOC100507217, LRRC28, FAM169BP, MIR4714, SYNM, PGPEP1L, CHD2,
IQGAP1, TERF2IP, KARS1, FAM174B, MFGE8, EFL1P1, ASB9P1, NTRK3, PAK3, BLM, MESP2, ST8SIA2, VPS33B, ANPEP, HAPLN3, ACAN, RGMA, SDHAP1, HOMER2, AKAP13, BTBD1, LINC00930, MCTP2, CCDC66, LINC00923,
DDX60L, SNORD127, OCRL, SP140L, IGF1R, TRIM64B, ZNF592, SLC28A1, SNRPN, FKBP3, NALF1, AGBL1, PRPF39, FANCM, TOGARAM1, SH3BP4, RABGAP1L, OMA1, SLCO3A1, ST6GAL1, SHROOM4, HYDIN, GOLGA6L4, TM2D3, NBAS,
TARS3, ASIC2, LINS1, ALDH1A3, ASB7, OR4F15, OR4F6, LOC100507472, MGAM, OR4F13P, SPATA41, SELENOS, SNRPA1, PFKFB3, CERS3, NDN, MKRN3, MIR4508, CHSY1, MAGEL2, TFEC, LINC01310, DTNBP1, SUGCT, TARP,
LRRK1, UBE2Q2P16, BLOC1S5-TXNDC5

Set: KIJK
cell line derived from haematopoietic_and_lymphoid_tissue (Cancer Cell Line Encyclopedia)
